Protein_MYC_20946988
Homo sapiens, Harmonizome dataset ESCAPE Omics Signatures of Genes and Proteins for Stem Cells

Study: PMID:20946988
Set type: PubMedID
Association: gene-PubMedID associations by PubMedID of publication reporting gene signature
Measurement: association by data aggregation

Genes (7):
- BRD8 (bromodomain containing 8)
- DMAP1 (DNA methyltransferase 1 associated protein 1)
- EP400 (E1A binding protein p400)
- EPC1 (enhancer of polycomb 1)
- EPC2 (enhancer of polycomb 2)
- MAX (MYC associated transcriptional regulator X)
- TRRAP (transformation/transcription domain associated protein)
